Organism: Xenopus tropicalis
Source: Gene Ontology annotations
Aspect: molecular function
Evidence codes: IBA biological aspect of ancestor

Genes annotated directly (1):
- slc6a2 (solute carrier family 6 member 2): enables, IBA

GO term: norepinephrine:sodium symporter activity
Enables the transfer of a solute or solutes from one side of a membrane to the other according to the reaction: norepinephrine(out) + Na+(out) + Cl-(out) = norepinephrine(in) + Na+(in) + Cl-(in).
Identifier: GO:0005334
Synonyms: levarterenol transporter activity; noradrenaline transporter activity; norepinephrine transmembrane transporter activity; norepinephrine:sodium:chloride symporter activity; sodium/norepinephrine symporter activity
Parent terms: is a monoamine transmembrane transporter activity; is a sodium:chloride symporter activity
